# actin filament organization (GO:0007015)

Organism: Danio rerio
Source: FishEnrichr library GO Biological Process 2018
Set type: genes annotated to a Gene Ontology biological process

Genes (51):
alpk3a, baiap2l1a, baiap2l1b, baiap2l2a, baiap2l2b, bcl2l16, cass4, cfl1, cobll1a, cobll1b, dlg1b, efs, eys, hip1rb, hsp90aa1, igfn1, lmod1a, lmod1b, lmod2a, lmod2b, mybpc1, mybpc3, mybpha, mybphb, myom2a,
myom2b, myom3, nrap, pls1, pls3, rhobtb1, rhobtb2a, rhobtb2b, rhoca, rhocb, rhoua, rhoub, rnd1a, rnd1b, rnd3a, rnd3b, si:dkey-263f15, smyd1a, smyd1b, tpm2, tpm3, tpm4a, tpm4b, tpma, trpv4,
ttn.2
